Disease: Beta-thalassemia intermedia
Species: Homo sapiens
Database: Orphanet rare diseases and associated genes
Description: Beta-thalassemia (BT) intermedia is a form of BT characterized by mild to moderate anemia which does not or only occasionally requires transfusion.
Identifier: ORPHA:231222
Parent terms: is a Beta-thalassemia

Associated genes (1):
- HBB (hemoglobin subunit beta): disease-causing germline mutation(s), PMID:21886666
